Disease: kidney cancer
Species: Mus musculus
Database: Alliance of Genome Resources disease annotations
Description: A urinary system cancer that is located in the kidney.
Identifier: DOID:263
Synonyms: cancer of kidney; cancer of the kidney; kidney cancers; malignant neoplasm of kidney except pelvis; malignant tumour of kidney; renal cancer
Parent terms: is a urinary system cancer; is a Kidney Neoplasms
Child terms with annotated genes: nephroblastoma (57); childhood kidney cancer (3); renal carcinoma (247)
Evidence codes: IEA electronic annotation

Associated genes (12):
- Fgf9 (fibroblast growth factor 9): implicated via orthology, IEA based on FGF9 (Hsa)
- Hras (Hras proto-oncogene, GTPase): implicated via orthology, IEA based on Ras85D (Dme)
- Kras (Kras proto-oncogene, GTPase): implicated via orthology, IEA based on Ras85D (Dme)
- Lats1 (large tumor suppressor): implicated via orthology, IEA based on wts (Dme)
- Lats2 (large tumor suppressor 2): implicated via orthology, IEA based on wts (Dme)
- Llgl1 (LLGL1 scribble cell polarity complex component): implicated via orthology, IEA based on l(2)gl (Dme)
- Llgl2 (LLGL2 scribble cell polarity complex component): implicated via orthology, IEA based on l(2)gl (Dme)
- Nras (Nras proto-oncogene, GTPase): implicated via orthology, IEA based on Ras85D (Dme)
- Pole (polymerase (DNA directed), epsilon): implicated via orthology, IEA based on POL2 (Sce)
- Ppargc1a (peroxisome proliferative activated receptor, gamma, coactivator 1 alpha): marker via orthology, IEA based on PPARGC1A (Hsa)
- Sav1 (salvador family WW domain containing 1): implicated via orthology, IEA based on sav (Dme)
- Scrib (scribbled planar cell polarity): implicated via orthology, IEA based on scrib (Dme)

Further genes annotated to more specific terms (274):
Abcb1a, Abcb1b, Abcg2, Abcg3, Ackr3, Adgrb1, Afp, Ager, Agtr1a, Agtr1b, Agtr2, Akt1, Akt3, Alox12, Amacr, Ang, Ang2, Ang3, Ang4, Ang5, Ang6, Angpt1, Anxa1, Anxa2, Apc,
Apoc3, Arnt, Atp5mc2, Atp5pb, Atp5po, Aurka, Bad, Bak1, Bax, Bcl2, Bcl2l1, Bik, Birc2, Birc3, Birc5, Bmi1, Bmp4, Bmp6, Bmp7, Brca2, Bsg, Btg2, C4a, C4b, Ca9,
Cad, Casp3, Cav1, Ccnb1, Ccnd1, Ccnd2, Ccnd3, Ccne1, Cd44, Cd46, Cdc14b, Cdh1, Cdk2, Cdk4, Cdk9, Cdkn1b, Cdkn2a, Cdkn2b, Comt, Crp, Csf1r, Ctla4, Ctnna1, Ctnnb1, Cxcl12,
Cxcr1, Cxcr2, Cxcr4, Cyp1a1, Ddr1, Dicer1, Dis3l2, Dll4, Egfr, Egln1, Egln2, Egln3, Eng, Ep300, Epas1, Erbb2, Erbb4, Ezh2, F2, Fas, Fgf2, Fgfr1, Fhit, Flcn, Flt1,
Fn1, Fosl1, Fosl2, Frs2, Fto, Fzd7, Gata1, Gata2, Ghrh, Gpc3, Gsr, Gstm1, Gstm2, Gstm3, Gstm6, Gstp1, Gstp2, Gstp3, Gstt1, H19, H2-Eb1, H2-Eb2, Havcr1, Havcr2, Hif1a,
Hnf1a, Hnf1b, Hoxb13, Igf1r, Igf2r, Igfbp3, Igfbp7, Il1rn, Il2, Il4ra, Insr, Iscu, Jun, Junb, Jund, Jup, Kank1, Kat8, Kcnh1, Kdm4c, Kdm4d, Kdm6a, Kdm6b, Kit, Klk6,
Lep, Letmd1, Lin28a, Lnpep, Ltf, Manf, Map2k1, Map3k8, Mapk1, Mcph1, Met, Mgp, Mir210, Mir31, Mlh1, Mmp12, Mmp1a, Mmp1b, Mmp2, Mmp3, Mmp9, Mok, Msh2, Mthfr, Mtor,
Muc1, Myc, Nf2, Nme1, Nnmt, Nr3c1, Nrp1, Ogg1, Pak1, Pak4, Pak6, Pax2, Pbrm1, Pcna, Pdcd1, Pdgfb, Pdgfra, Pdgfrb, Pdpn, Pfas, Pgf, Pik3r1, Plau, Pld2, Pmepa1,
Pml, Pou6f2, Ppat, Ppbp, Prcc, Psmb9, Pten, Ptgs1, Ptgs2, Rassf1, Rb1, Rela, Rest, Rnf139, Sall1, Serpinf1, Setd2, Sfrp1, Six1, Six2, Skp2, Slc2a1, Slc49a4, Smad2, Smad4,
Smarcb1, Smarcc1, Sparc, Spink1, Srsf1, Srsf2, Srsf4, Srsf5, Srsf6, Srsf7, St14, Stat1, Stat3, Suz12, Tek, Tert, Tfe3, Tfrc, Tgfb1, Thra, Thrb, Timd2, Timd5, Timd6, Timp1,
Timp2, Timp3, Timp4, Tlr9, Tnf, Tnfrsf10b, Tnfrsf1a, Tnfrsf1b, Top2a, Trim28, Trp53, Trp73, Tsc2, Txnip, Tymp, Vegfa, Vegfc, Vhl, Vwf, Wif1, Wnt11, Wt1, Xiap, Xrcc1
